# CNRIP1

Organism: Homo sapiens
Source: miEAA, NPInter mature

microRNAs (36):
- hsa-miR-1-3p
- hsa-miR-1237-3p
- hsa-miR-1243
- hsa-miR-1248
- hsa-miR-1255a
- hsa-miR-125b-2-3p
- hsa-miR-1276
- hsa-miR-1286
- hsa-miR-138-1-3p
- hsa-miR-181a-2-3p
- hsa-miR-181c-3p
- hsa-miR-221-3p
- hsa-miR-2278
- hsa-miR-27a-3p
- hsa-miR-27b-3p
- hsa-miR-3130-3p
- hsa-miR-3166
- hsa-miR-3190-5p
- hsa-miR-330-3p
- hsa-miR-335-3p
- hsa-miR-382-3p
- hsa-miR-4252
- hsa-miR-4311
- hsa-miR-4328
- hsa-miR-493-3p
- hsa-miR-508-3p
- hsa-miR-513b-5p
- hsa-miR-548l
- hsa-miR-548n
- hsa-miR-548q
- hsa-miR-583
- hsa-miR-598-3p
- hsa-miR-655-3p
- hsa-miR-670-3p
- hsa-miR-770-5p
- hsa-miR-873-5p
